Organism: Mus musculus
Source: miEAA, miRTarBase mature

microRNAs (1):
mmu-miR-124-3p

microRNA set: Nme4
